Endothelial cell:Ovary
Homo sapiens, Enrichr library CellMarker Augmented 2021

Set type: marker genes of a cell type
Resource: http://biocc.hrbmu.edu.cn/CellMarker/

Genes (9):
- CDH1 (cadherin 1)
- EPCAM (epithelial cell adhesion molecule)
- CLDN4 (claudin 4)
- PECAM1 (platelet and endothelial cell adhesion molecule 1)
- DSP (desmoplakin)
- KRT18 (keratin 18)
- CD24 (CD24 molecule)
- KRT19 (keratin 19)
- OCLN (occludin)
